Gene set: DU-145
Species: Homo sapiens
Database: Harmonizome dataset COSMIC Cell Line Gene CNV Profiles
Description: A immortal human prostate gland-derived cell line cell that has the characteristics: Human cell line derived from brain metastasis of prostate carcinoma. TKG0604(Deposited from Tohoku Univ.). (Cell Line Ontology, CLO_0051536)
Set type: cell line
Association: gene-cell line associations by copy number variation of gene across cell lines
Measurement: copy number variation by microarray

High copy number (413):
GGT3P, USP18, PEX26, TUBA8, FLJ41941, MICAL3, BCL2L13, PYGL, CECR2, TPGS2, MIR3198-1, ABHD12B, ATP6V1E1, BID, SLC25A18, RTRAF, ZSCAN30, ZNF397, GALNT1, CDKL1, FRMD6-AS2, ZNF271P, MIR3975, MIR187, DMAC2L,
TMX1, FRMD6-AS1, GNG2, ZNF24, LINC00640, L2HGDH, ZNF396, FRMD6, TRIM9, INO80C, MGAT2, C18ORF21, ARF6, LRR1, MOCOS, KLHDC1, RPRD1A, RPS29, DNAAF2, RPL36AL, SOS2, LOC100506499, NEMF, SLC39A6, LINC01599,
KLHDC2, POLE2, ELP2, LINC01588, LINC00869, LINC00623, MIR548Y, PPIAL4A, NBPF14, G2E3, PPIAL4D, LOC100506071, H3C13, SCFD1, H2BC18, FCGR1A, COCH, NBPF9, MIR5087, PRKD1, MIR624, AP4S1, CRNN, GJA5, CFL2,
CRCT1, GPHRB, EGLN3, LINC01551, LCE5A, FOXG1, GJA8, LCE6A, IGBP1P1, LCE3E, FLG, NBPF8, MIR548AI, LCE3A, FLG2, FAM177A1, SNX6, EAPP, STRN3, S100A11, S100A10, LCE1F, HECTD1, BAZ1A, SPTSSA,
SRP54, TPM3, UBAP2L, KPLCE, LCE4A, IVL, MIR190B, PPP2R3C, TCHHL1, TCHH, LCE1C, CHD1L, SPRR1A, THEM5, THEM4, SPRR1B, LCE1A, LCE2A, LCE2B, TDRKH, LCE2C, LTAP1, PRORP, CELF3, LCE1B,
PSMA6, FMO5, SPRR3, RPTN, SMCP, MRPL9, ACP6, SPRR2D, LCE2D, OAZ3, C2CD4D, KPRP, LOC100132111, BCL9, LINGO4, RIIAD1, LCE3D, CFAP141, SNX27, RORC, GPR33, MTMR11, SPRR4, RAB13, PRR9,
SPRR2G, H2AC20, H2AC21, PRKAB2, LELP1, SPRR2B, SLC39A1, RPS27, SPRR2C, SPRR2F, HRNR, INTS3, H2BC21, SPRR2E, BOLA1, SF3B4, NUP210L, LINC00624, DENND4B, HEATR5A, JTB, SV2A, GATAD2B, CRTC2, NBPF13P,
DTD2, NFKBIA, OTUD7B, AKAP6, LORICRIN, SLC27A3, CREB3L4, NUBPL, S100A16, S100A6, SPRR2A, S100A7P3, BRMS1L, S100A2, S100A9, S100A8, S100A5, ILF2, S100A7, S100A1, S100A3, S100A4, ARHGAP5, SNORA58, RALGAPA1,
S100A14, S100A12, S100A13, LINC00609, NPR1, PGLYRP3, INSM2, PGLYRP4, SNAPIN, PTCSC3, CHTOP, S100A7A, ARHGAP5-AS1, MIR554, CGN, PLEKHO1, APH1A, CA14, C1orf54, NKX2-8, TUFT1, VPS45, NKX2-1, ANP32E, PAX9,
LYSMD1, MBIP, TNFAIP8L2-SCNM1, SCNM1, TIPE2, MRPS21, PRPF3, SELENBP1, RFX5, SFTA3, GABPB2, SEMA6C, CDC42SE1, TMOD4, VPS72, PSMD4, SETDB1, CERS2, C1orf56, MLLT11, ZNF687, PSMB4, POGZ, PIP5K1A, PI4KB,
BNIPL, MINDY1, ANXA9, PRUNE1, SLC25A21, ARNT, RPRD2, CTSS, FALEC, ENSA, HORMAD1, CTSK, ECM1, TARS2, GOLPH3L, DPPA3, MCL1, ADAMTSL4, MIR4257, C5orf22, TARS1, DROSHA, TTC33, LOC340113, LOC100506548,
CARD6, PRKAA1, RPL37, NPR3, RXFP3, SUB1, SNORD72, C7, SLC45A2, PLCXD3, C1QTNF3, AMACR, PTGER4, MROH2B, EGFLAM, EGFLAM-AS2, WDR70, IL7R, SLC1A3, EGFLAM-AS4, LIFR, NUP155, SPEF2, MIR3650, CPLANE1,
GDNF, DAB2, C9, RICTOR, C6, FYB1, GDNF-AS1, LOC646719, CCL28, ZBTB35, LOC153684, FBXO4, OSMR, HMGCS1, LOC100132356, ANXA2R, NIPBL, LOC648987, RIMOC1, CAPSL, LOC100506639, OXCT1, GHR, PAIP1, C5orf34,
MIR580, RANBP3L, SKP2, CCDC152, TMEM267, UGT3A2, UGT3A1, LMBRD2, MRPS30, SELENOP, BRIX1, RAD1, FGF10, AGXT2, RAI14, TTC23L, DNAJC21, PRLR, HCN1, NNT, MIR648, DGCR6, CFHR1, CFHR3, KIAA1328,
CELF4, MIR4318, SAV1, MAP4K5, NIN, ATL1, FHOD3, CFH, CHEK2P2, HERC2P3, LINC00645, HERC2P7, GOLGA6L6, GOLGA8CP, LINC00221, LINC00648, REREP3, FCGR1CP, MDGA2, NBPF15, PPIAL4E, NF1P2, NBEAP1, POTEB, LOC727924,
LOC646214, OR4N4, OR4N3P, OR4M2, PPIAL4F, CXADRP2, LOC388692, LOC645166, LCE1E, H2AC19, H3C14, LCE1D, H2BC20P, H4C14, NPAS3, MIR920, LINC00477, SOX5, MTMR12, LINC02909, ZFR, BCAT1, MIR4279, IRAG2, ADAMTS12,
GOLPH3, ETFRF1, PDZD2, DNAI7, KRAS, CDH6, IGHG1, IGHE, IGHD, ADAM6, FAM30A, LINC00226, SNORD112

Low copy number (1):
CHAMP1
